Organism: Homo sapiens
Source: Gene Ontology annotations
Aspect: cellular component
Evidence codes: IBA biological aspect of ancestor; IC inferred by curator; IDA direct assay; IEA electronic annotation; IMP mutant phenotype; IPI physical interaction

Genes annotated directly (18):
- COX6C (cytochrome c oxidase subunit 6C): part of, IPI PMID:30030519; IEA
- MT-CO1 (mitochondrially encoded cytochrome c oxidase I): part of, IDA PMID:1651240; IMP PMID:19393246; IDA PMID:23168492; IPI PMID:30030519; 2 more
- COX7A2 (cytochrome c oxidase subunit 7A2): part of, IPI PMID:30030519; IEA
- MT-CO2 (mitochondrially encoded cytochrome c oxidase II): part of, IDA PMID:1651240; IPI PMID:30030519; IBA; IEA
- COX7B2 (cytochrome c oxidase subunit 7B2): part of, IBA; IEA
- MT-CO3 (mitochondrially encoded cytochrome c oxidase III): part of, IDA PMID:1651240; IPI PMID:30030519; IEA
- COX4I2 (cytochrome c oxidase subunit 4I2): part of, IC PMID:11311561; IEA; IBA
- COX5A (cytochrome c oxidase subunit 5A): part of, IMP PMID:19393246; IPI PMID:30030519; IDA PMID:31536960; IEA; 1 more
- COX7B (cytochrome c oxidase subunit 7B): part of, IPI PMID:30030519; IBA; IEA
- COX6A2 (cytochrome c oxidase subunit 6A2): part of, IBA; IEA
- COX6B1 (cytochrome c oxidase subunit 6B1): part of, IPI PMID:30030519; IEA; IBA
- COX4I1 (cytochrome c oxidase subunit 4I1): part of, IMP PMID:19393246; IPI PMID:30030519; IEA; IBA
- COX8C (cytochrome c oxidase subunit 8C): part of, IEA; IBA
- COX5B (cytochrome c oxidase subunit 5B): part of, IPI PMID:30030519; IEA; IBA
- COX8A (cytochrome c oxidase subunit 8A): part of, IPI PMID:30030519; IEA; IBA
- COX7C (cytochrome c oxidase subunit 7C): part of, IPI PMID:30030519; IDA PMID:31536960; IEA; IBA
- COXFA4 (cytochrome c oxidase associated subunit FA4): part of, IDA PMID:22902835; IPI PMID:30030519; IBA
- COX6A1 (cytochrome c oxidase subunit 6A1): part of, IPI PMID:30030519; IBA

Genes annotated directly: part of, IEA (4):
- COX7A2L (cytochrome c oxidase subunit 7A2 like)
- COX6B2 (cytochrome c oxidase subunit 6B2)
- COX7A1 (cytochrome c oxidase subunit 7A1)
- COX7A2P2 (cytochrome c oxidase subunit 7A2 pseudogene 2)

GO term: respiratory chain complex IV
A part of the respiratory chain, containing the 13 polypeptide subunits of cytochrome c oxidase, including cytochrome a and cytochrome a3. Catalyzes the oxidation of reduced cytochrome c by dioxygen (O2).
Identifier: GO:0045277
Synonyms: cytochrome c oxidase complex
Parent terms: is a cytochrome complex; is a respiratory chain complex; is a transmembrane transporter complex; is a oxidoreductase complex
